GO term: calcium ion transmembrane import into cytosol
Species: Xenopus tropicalis
Database: Gene Ontology annotations
Description: A process in which a calcium ion is transported from one side of a membrane to the other into the cytosol by means of some agent such as a transporter or pore.
Identifier: GO:0097553
Parent terms: is a calcium ion transmembrane transport
Child terms with annotated genes: release of sequestered calcium ion into cytosol (31); calcium ion import across plasma membrane (20)
Aspect: biological process
Evidence codes: IEA electronic annotation

Genes annotated directly (2):
- cacna1c (calcium channel, voltage-dependent, L type, alpha 1C subunit): acts upstream of or within, IEA
- cacna1s (calcium channel, voltage-dependent, L type, alpha 1S subunit): acts upstream of or within, IEA

Further genes annotated to more specific terms (51):
cacna1g, cacna1h, cacna1i, cat1, ghitm, htr2a, htr2b, htr2c, ibtk, itpr1, itpr2, itpr3, letm1, LOC100488276, LOC100494817, LOC100496658, LOC101734375, LOC105947301, LOC116412277, nalf1, nalf2, pkd2, plcb1, plcb2, plcb3,
plcb4, plce1, plcg1, plcg2, plch1, plch2, plcl1, plcl2, ryr1, ryr3, tmem123, tmem38a, tmem38b, trdn, trpm2, trpm2l, trpv1, trpv2, trpv3, trpv4, trpv4l, trpv4l.2, trpv4l.3, trpv5, trpv6,
zng1a
